germ-line stem cell population maintenance
Gallus gallus, Gene Ontology annotations

Any process by which an organism or tissue maintains a population of germ-line stem cells.

Identifier: GO:0030718
Parent terms: is a stem cell population maintenance
Aspect: biological process
Evidence codes: IEA electronic annotation

Genes annotated directly (1):
- ZIC3 (Zic family member 3): involved in, IEA
